Organism: Saccharomyces cerevisiae S288C
Source: Gene Ontology annotations
Aspect: biological process
Evidence codes: IBA biological aspect of ancestor; IDA direct assay; IEA electronic annotation; IMP mutant phenotype; NAS non-traceable author statement; RCA reviewed computational analysis

Genes annotated directly (5):
- LAT1 (dihydrolipoyllysine-residue acetyltransferase): involved in, NAS PMID:18180296; IDA PMID:7947791; IEA; IBA; 1 more
- LPD1 (dihydrolipoyl dehydrogenase): involved in, NAS PMID:18180296; RCA
- PDA1 (pyruvate dehydrogenase (acetyl-transferring) subunit E1 alpha): involved in, NAS PMID:18180296; IDA PMID:7947791; IEA; IBA; 1 more
- PDB1 (pyruvate dehydrogenase (acetyl-transferring) subunit E1 beta): involved in, NAS PMID:18180296; IDA PMID:7947791; IEA; IBA; 1 more
- PDX1 (Pdx1p): involved in, NAS PMID:18180296; IDA PMID:2007123; IMP PMID:2007123; IDA PMID:7947791; 2 more

Complexes and other annotated entities (1):
- Mitochondrial pyruvate dehydrogenase complex: involved in, NAS PMID:18180296

GO term: pyruvate decarboxylation to acetyl-CoA
The chemical reactions and pathways resulting in the formation of acetyl-CoA from pyruvate.  In most organisms, this pathway links glycolysis to the TCA cycle, by a series of three reactions carried out by a multisubunit complex called the 'pyruvate dehydrogenase complex', even though pyruvate dehydrogenase activity describes only one of those reactions. The combination of the three reactions can be summarized as: pyruvate + coenzyme A + NAD+ -> acetyl-CoA + CO2 + NADH.
Identifier: GO:0006086
Synonyms: acetyl-CoA anabolism from pyruvate; acetyl-CoA biosynthetic process from pyruvate; acetyl-CoA formation from pyruvate; acetyl-CoA synthesis from pyruvate; oxidative decarboxylation of pyruvate; pyruvate dehydrogenase pathway
Parent terms: is a acetyl-CoA biosynthetic process; is a pyruvate metabolic process; part of aerobic respiration
